# Translation iModulon

Organism: Escherichia coli K-12 MG1655
Source: iModulonDB, dataset modulome
Method: independent component analysis of an RNA expression compendium
Expression variance explained: 0.96%

Member genes:
- rpsB (b0169): 30S ribosomal subunit protein S2 [Translation, ribosomal structure and biogenesis]
- tsf (b0170): protein chain elongation factor EF-Ts [Translation, ribosomal structure and biogenesis]
- rpsA (b0911): 30S ribosomal subunit protein S1 [Translation, ribosomal structure and biogenesis]
- rplT (b1716): 50S ribosomal subunit protein L20 [Translation, ribosomal structure and biogenesis]
- rpmI (b1717): 50S ribosomal subunit protein L35 [Translation, ribosomal structure and biogenesis]
- rplY (b2185): 50S ribosomal subunit protein L25 [Translation, ribosomal structure and biogenesis]
- rplS (b2606): 50S ribosomal subunit protein L19 [Translation, ribosomal structure and biogenesis]
- trmD (b2607): tRNA m(1)G37 methyltransferase [Translation, ribosomal structure and biogenesis]
- rimM (b2608): ribosome maturation factor RimM [Translation, ribosomal structure and biogenesis]
- rpsP (b2609): 30S ribosomal subunit protein S16 [Translation, ribosomal structure and biogenesis]
- rpsO (b3165): 30S ribosomal subunit protein S15 [Translation, ribosomal structure and biogenesis]
- truB (b3166): tRNA pseudouridine(55) synthase [Translation, ribosomal structure and biogenesis]
- rpsI (b3230): 30S ribosomal subunit protein S9 [Translation, ribosomal structure and biogenesis]
- rplM (b3231): 50S ribosomal subunit protein L13 [Translation, ribosomal structure and biogenesis]
- fis (b3261): DNA-binding transcriptional dual regulator Fis [Transcription]
- rplQ (b3294): 50S ribosomal subunit protein L17 [Translation, ribosomal structure and biogenesis]
- rpoA (b3295): RNA polymerase subunit alpha [Transcription]
- rpsD (b3296): 30S ribosomal subunit protein S4 [Translation, ribosomal structure and biogenesis]
- rpsK (b3297): 30S ribosomal subunit protein S11 [Translation, ribosomal structure and biogenesis]
- rpsM (b3298): 30S ribosomal subunit protein S13 [Translation, ribosomal structure and biogenesis]
- rpmJ (b3299): 50S ribosomal subunit protein L36 [Translation, ribosomal structure and biogenesis]
- secY (b3300): Sec translocon subunit SecY [Intracellular trafficking, secretion, and vesicular transport]
- rplO (b3301): 50S ribosomal subunit protein L15 [Translation, ribosomal structure and biogenesis]
- rpmD (b3302): 50S ribosomal subunit protein L30 [Translation, ribosomal structure and biogenesis]
- rpsE (b3303): 30S ribosomal subunit protein S5 [Translation, ribosomal structure and biogenesis]
- rplR (b3304): 50S ribosomal subunit protein L18 [Translation, ribosomal structure and biogenesis]
- rplF (b3305): 50S ribosomal subunit protein L6 [Translation, ribosomal structure and biogenesis]
- rpsH (b3306): 30S ribosomal subunit protein S8 [Translation, ribosomal structure and biogenesis]
- rpsN (b3307): 30S ribosomal subunit protein S14 [Translation, ribosomal structure and biogenesis]
- rplE (b3308): 50S ribosomal subunit protein L5 [Translation, ribosomal structure and biogenesis]
- rplX (b3309): 50S ribosomal subunit protein L24 [Translation, ribosomal structure and biogenesis]
- rplN (b3310): 50S ribosomal subunit protein L14 [Translation, ribosomal structure and biogenesis]
- rpsQ (b3311): 30S ribosomal subunit protein S17 [Translation, ribosomal structure and biogenesis]
- rpmC (b3312): 50S ribosomal subunit protein L29 [Translation, ribosomal structure and biogenesis]
- rplP (b3313): 50S ribosomal subunit protein L16 [Translation, ribosomal structure and biogenesis]
- rpsC (b3314): 30S ribosomal subunit protein S3 [Translation, ribosomal structure and biogenesis]
- rplV (b3315): 50S ribosomal subunit protein L22 [Translation, ribosomal structure and biogenesis]
- rpsS (b3316): 30S ribosomal subunit protein S19 [Translation, ribosomal structure and biogenesis]
- rplB (b3317): 50S ribosomal subunit protein L2 [Translation, ribosomal structure and biogenesis]
- rplW (b3318): 50S ribosomal subunit protein L23 [Translation, ribosomal structure and biogenesis]
- rplD (b3319): 50S ribosomal subunit protein L4 [Translation, ribosomal structure and biogenesis]
- rplC (b3320): 50S ribosomal subunit protein L3 [Translation, ribosomal structure and biogenesis]
- rpsJ (b3321): 30S ribosomal subunit protein S10 [Translation, ribosomal structure and biogenesis]
- fusA (b3340): elongation factor G [Translation, ribosomal structure and biogenesis]
- rpsG (b3341): 30S ribosomal subunit protein S7 [Translation, ribosomal structure and biogenesis]
- rpsL (b3342): 30S ribosomal subunit protein S12 [Translation, ribosomal structure and biogenesis]
- rpmB (b3637): 50S ribosomal subunit protein L28 [Translation, ribosomal structure and biogenesis]
- rplK (b3983): 50S ribosomal subunit protein L11 [Translation, ribosomal structure and biogenesis]
- rplA (b3984): 50S ribosomal subunit protein L1 [Translation, ribosomal structure and biogenesis]
- rplJ (b3985): 50S ribosomal subunit protein L10 [Translation, ribosomal structure and biogenesis]
- rplL (b3986): 50S ribosomal subunit protein L12 [Translation, ribosomal structure and biogenesis]
- rpoC (b3988): RNA polymerase subunit beta' [Transcription]
- rpsF (b4200): 30S ribosomal subunit protein S6 [Translation, ribosomal structure and biogenesis]
- priB (b4201): primosomal replication protein N [Replication, recombination and repair]
- rpsR (b4202): 30S ribosomal subunit protein S18 [Translation, ribosomal structure and biogenesis]
- rplI (b4203): 50S ribosomal subunit protein L9 [Translation, ribosomal structure and biogenesis]

Regulator: DksA
Function: Ribosome biogenesis
Category: Translation
Overlap with the known regulon: precision 86%, recall 43%
